Compound: PD182410
Species: Homo sapiens
Database: Probes & Drugs

Targets (4):
- GABRA1 (gamma-aminobutyric acid type A receptor subunit alpha1): cellular pActivity 6.64
- GABRA5 (gamma-aminobutyric acid type A receptor subunit alpha5): biochemical pActivity 6.36
- GABRB3 (gamma-aminobutyric acid type A receptor subunit beta3): biochemical pActivity 6.36
- GABRG2 (gamma-aminobutyric acid type A receptor subunit gamma2): biochemical pActivity 6.36
